Organism: Homo sapiens
Source: DisGeNET, all sources
Class: Finding

Score 0.1 to 0.3 (182):
ACTA1, AKT1, BIN1, APC, ARL3, ARVCF, ATP7A, BCR, BRAF, CHAT, CHRNB1, CHRNE, CHRNG, CLCN4, COL3A1, COL13A1, COMT, CRKL, DHCR7, DOCK3, EIF2S3, EYA1, FBN1, FGF3, FMR1,
GFPT1, GP1BB, HNRNPK, ITGA7, KRAS, SMAD3, MEIS2, MGP, MOCS1, MOCS2, MTM1, MYH3, MYH7, MYL2, MYO9A, NEB, NFIB, NFIX, NHS, NONO, NPHP1, OCRL, OPHN1, PRDX1, PAK1,
PBX1, PDE6D, PMM2, POLA1, MAPK1, MAP2K1, MAP2K2, PTEN, PTPN11, RAPSN, RREB1, RYR1, SGCG, SIX1, SLC6A8, SLC18A3, SLC25A1, SMS, SNAP25, VAMP1, TAF1, TBX1, TCF20, TPM2, TPM3,
TTN, HIRA, UFD1, WNT7A, XRCC4, ZNF711, PCGF2, OFD1, AP1S2, HERC1, AIP, HACD1, SNAP29, RECQL4, SEC24C, CEP104, KMT2B, KIAA0586, KIAA0753, RUSC2, MED12, SLC12A6, HUWE1, PQBP1, SPEG,
TRAIP, APC2, KLHL41, PIBF1, SLC9A6, TLK2, MAN1B1, ZNF423, TAB2, PHF8, KATNIP, CAMTA1, SATB2, RPGRIP1L, POC1A, SIN3A, MMACHC, SETBP1, TCTN3, B9D1, SETD2, ANKRD11, NSDHL, CCDC174, TMEM216,
TMEM138, NBAS, OTUD6B, MAP3K20, AHI1, BCOR, NSUN2, MKS1, PHIP, MSTO1, ATAD3A, ASXL2, INPP5E, SELENON, CC2D2A, SLC5A7, BCORL1, STEEP1, IRF2BPL, TMEM237, UPF3B, CPLANE1, TMEM231, TCTN1, CSPP1,
TCTN2, CEP290, FBXO11, ARMC9, SLC2A10, GPR101, MYPN, SLC9A7, UBE3B, TMEM67, ALKBH8, RFT1, STRADA, CEP41, C12orf57, RAB39B, SYT2, B3GLCT, CEP120, AFG2A, ASXL1, ARL13B, HYLS1, JMJD1C, EBF3,
BRWD3, CHAMP1, KANSL1, FAM149B1, KIF7, AGRN, KBTBD13

Disease: Long face
UMLS: C1836047
